autosomal dominant distal hereditary motor neuronopathy 7
Rattus norvegicus, Rat Genome Database disease ontology annotations

An autosomal dominant distal hereditary motor neuronopathy that is characterized by slowly progressive distal atrophy and weakness affecting first the upper limbs and later the lower limbs and vocal cord paresis and that has material basis in heterozygous mutation in the SLC5A7 gene on 2q12.3.

Identifier: DOID:0111199
Synonyms: dHMN7; DHMN7A; DHMNVP; DHMNVPy; distal hereditary motor neuronopathy, Harding type VIIA; distal hereditary motor neuronopathy type 7
Parent terms: is a autosomal dominant distal hereditary motor neuronopathy; is a motor peripheral neuropathy; is a Vocal Cord Paralysis
Evidence codes: ISO sequence orthology

Genes annotated directly (1):
- Slc5a7 (solute carrier family 5 member 7): ISO from CTD; ISO from OMIM; ISO from ClinVar PMID:17576681
